Signaling: TGF beta
Caenorhabditis elegans, WormCat

Genes (17):
C08E3.13, unc-129, tig-2, lon-1, sma-6, bra-2, daf-1, dbl-1, tig-3, sma-10, sma-2, daf-4, sma-4, sma-9, sma-3, daf-8, egl-4
